Transcription factor: Hand1 (heart and neural crest derivatives expressed 1)
Species: Mus musculus
Database: TFLink, small- and large-scale evidence

Targets (645):
Ppp4r3b, Tmem126b, Pcdhgc4, Sumf2, Gpx4, Tnpo2, Gm5444, Sgms1, Otud4, Pank3, Wnk4, Nr1d1, Ahcyl1, Rnft2, Lrrn4, Dpf3, Mrpl48, Sema4d, Kbtbd3, Tmem205, Ncapd2, Tor1aip2, Idi1, Tnc, Slc7a7,
Isca2, Hes1, Cfap20, Klhdc8b, Slc1a4, Dand5, Primpol, Vrtn, Dzip3, Igfbp4, Blvrb, Tnfrsf14, Carm1, Vgll4, Ccdc134, Ppp2r3d, Nudt9, Prss28, Scarb1, Zfp708, Xpo6, Prickle3, Sirt2, Rhoc, Sdhaf4,
Dpp6, Rpusd2, Gtpbp1, Ing3, Unc13a, Tlcd3a, Hmgb2, Ubl5, Shld1, Fscn1, Limk1, Bcl7c, Aldh9a1, Vdac3, Dyrk2, Phf23, Alyref2, Nfatc3, Osbp, Fbxl3, Gpr19, Spint2, Tbx18, Pes1, Adnp,
Pgm1, Tarbp2, Egfl7, Tars1, Junb, Zfp638, Zfp395, Pgap3, Popdc2, Nkx6-3, Zscan21, Hmbox1, Stra6, Rasgrp3, Ints14, Dhx32, Sh2d5, Srsf9, Mrpl40, Pld3, Ccdc159, Frmd6, Ubr1, Bcs1l, Col4a4,
Myo6, Arid1a, Cpa2, Ccpg1, Birc6, Tmem144, Ap1g1, Atp8b3, Nim1k, Ptprs, Bmpr1a, Hykk, Eef1g, Gosr2, Por, Man2b2, Fgfr3, Cmtr2, Dhx36, Pcp4, Zmym6, Ppm1h, Shroom1, Mms19, Hmgxb3,
Mapk3, Rab18, Mcub, Lamb2, Mgat4a, Tube1, Hira, Zfp946, Zfp36l2, Pitx2, Slc26a11, Stk38, Pbx1, Actr2, Asphd2, Cygb, Slc30a7, Cdc37l1, Prorsd1, Dcaf11, Tmc6, Polr2j, Vipas39, Dhx38, Kif17,
Rps6ka1, Tent4b, Pnpla8, Akr1b1, Col9a1, Tdrp, Vapa, Tbc1d14, Mapre2, Nebl, Adm, Prkcz, Lca5l, Tbc1d16, Ppp1r11, Msl2, Rassf1, Zdhhc17, Ctc1, Rps27l, Ppp1r42, Lrtm1, Tppp3, Ripply1, Nfkbib,
Rps21, 2310022A10Rik, Slc25a51, Pdlim3, Rfc1, Cgnl1, Rcor2, Gnb1l, Aloxe3, Tagln3, Zkscan5, Drc11, Vwa5b1, Atp6v0e, Trappc2b, Eml6, Poc5, Aspscr1, C130073F10Rik, Cnot12, Ube2v2, Vps53, Zfp142, Cxxc4, Prokr1,
Gorab, Nktr, Klhl2, Top1, Il19, Mxra8, Osbpl2, Ferry3, Mdk, Hoxd12, Pan3, Dnah9, Serpinb9, Pcdhgc3, Svep1, Atic, Atg9a, Lzts1, Mrpl4, Tubgcp3, Mylk3, Kdm4a, Phf14, Sptbn4, Cgrrf1,
Dnmt1, Mapkap1, Grk4, Eny2, Gcdh, Fndc11, Spout1, Ddost, Zswim4, Surf6, Prtg, Gdf3, Herpud2, Coq8b, Gm266, Apeh, Alpl, Mcur1, Ddx41, Tmbim1, Zkscan1, Lrrc27, Llgl2, Tmem231, Zfp975,
Cirbp, St6galnac6, Rps6kb1, Mfap1a, Agrn, Specc1, Cald1, Tatdn2, Slc12a4, Stam, Mpo, Rora, Mecom, Mug1, Kif13a, Edrf1, Ccdc42, Kmt5a, Mlh1, Sun2, Ndufa13, Nat9, Eya3, Spaca6, Zkscan17,
Pelp1, Spring1, Tmem88, Tbx3, Rnd3, H4c1, Gls, Rgs3, Syt14, Sh3glb1, Mycn, Ubtd1, Acacb, Rarres2, Hes6, Tnnt2, Shc1, Smim5, Ccn2, Gadd45g, Kifc3, Klhl6, Zmynd8, Atg13, Hif1a,
Lgals3, Rgs5, Fam90a1b, Rock2, Stx6, Gnao1, Slk, Gm4491, Uba6, Sp4, Ttc29, Lig4, Fam168a, Socs7, Abcf2, Ttc8, Arhgap23, Nfam1, Ccdc40, Gm28557, Mfap1b, Apoo, Rpl37, Myl12b, Tnfaip1,
Txnl4b, Tfb1m, Clpb, Fbxl12, Plekha7, Rassf8, Casp3, Chmp5, Slc38a12, Ska1, Masp1, Igsf10, Impdh2, Slc46a3, Itpr2, Mapk8ip3, Lix1, Dnajb5, Septin9, Aph1b, Ccdc150, Aplnr, Ephb3, Gpx1, Scp2,
Zfp446, Plpp1, H3-3a, Id1, Zbtb20, Brms1, Mib2, Nudt16l1, Chst7, Rpl27, Gng8, Atp6v0d1, Intu, Rad51ap1, Lrp1, H3c2, Or13c7c, Nutf2, Pde4d, Gja1, Sowahb, Ephb4, Rps27, Pierce2, Prxl2a,
Cdk19, Traf3ip2, Cks1b, Osr2, Slc30a2, Ppig, Ahsa1, Egf, Ddx20, Ppp3ca, Prr11, Pja2, Limk2, Ddhd2, Bivm, Ttc9c, Gm7008, Ift20, Cage1, Kank1, Ampd3, Ska2, Mtrf1l, Zfp119a, Nedd4,
Rap2a, Lsp1, Ppp1r15a, Ankzf1, Zmynd12, Asah1, Zfp410, Adck2, Zc3hav1l, Ggt5, Plgrkt, Fam13a, Minpp1, Olfml3, Rassf2, Mmp2, Magi3, Tubb2a, Enkur, Mat2b, Psma6, Ifitm1, Spindoc, Fam110d, Gip,
Rab11fip1, Slit3, Efcab14, Alpk2, Tspan33, Cmklr1, Bmf, Eef2k, Adgra2, Abhd4, Cdv3, Nsg2, Rab13, Vkorc1l1, Ank3, Klhdc10, Fhip2a, Fzd7, Ppcs, M6pr, Xrcc6, Capzb, Ksr1, Coxfa4, Efna1,
P4ha2, Rrp1b, Tm7sf2, Marchf2, Cpsf4l, Fam117a, Npc2, Slc3a2, Cibar2, Thnsl1, Ppp1r3e, Cinp, Eci2, Dnm1, Nck2, Slfn14, Tiprl, Harbi1, Rnf186, Dkk1, Scd2, Eloc, Dlg4, Ccng2, Hsf2bp,
Kpna2, Zmat2, Suclg2, Grid2ip, Ifrd1, Gmip, Plekhb1, Flywch1, Atp1a1, Kcnd2, Rab3il1, Cpt1b, Tmem62, Stk10, Nkx2-9, U2surp, Adamts3, Ddx42, Ccdc17, Zfp622, Gse1, Stk11ip, Tomm20, Selenom, Arl4d,
Hdac5, Epm2aip1, Ncald, Acsl6, Vps51, Rbck1, Desi1, Dusp6, Pecam1, Chst14, Dad1, Gm20715, Cdk7, Txnip, Mybl2, Adcyap1r1, Ddr1, Txn1, Ablim1, Traj12, Cox10, Tmc3, Pcm1, Smg9, Abi3,
Chd2, Syt2, Foxp1, Mapk8ip2, Rapgef4, Polr3gl, Ypel2, Mtg1, Unc5c, Phf19, Dop1b, Smad6, Uhrf1, Dhx8, Pabpc4, Extl2, Cacul1, Zfp655, Ptpru, Tubd1, Prob1, Tfpi, Cdc42ep4, Pgam5, Cers4,
Tsku, Cip2a, Rbpms, Crtc2, Hnrnpul2, Rdm1, Rab34, Pias3, Hpcal4, Schip1, Cdh2, Ddc, Aasdhppt, Smad7, Gm10447, Rps3a1, Runx1t1, Elp5, Gnai2, Ct55, Cars2, Lrrfip2, Pla2g6, Mvb12a, Ncoa4,
Gngt2, Ctdnep1, Wdr76, Vwf, Slc71a2, Ticam1, Guca2a, Sde2, Clasrp, Rcan1, Fbxl21, Tbc1d9, Hmgn1, Mlec, Sp2, Plin3, Banp, Hhatl, Bag1, Myocd, Pcgf2, Ucp2, Usp36, Cd24a, Tuba1b,
Fbf1, Uggt2, Nfat5, Gzf1, Mprip, Chid1, Ednrb, Mrpl51, Stmnd1, Atad1, Fam229b, Ociad1, Marveld2, Spata24, Acads, Bnip3l, Atox1, Cacna1c, Mideas, Pde4c, Stmn1, Ints9, Yjefn3, Tmem132a, Colgalt1,
Colq, Acad12, Nop14, Ripor3, Ccdc47, Meis2, Lin28a, Adcy7, Riiad1, Esyt2, Pdlim4, Lrrn2, Slc30a3, Gbp10, Ankrd10, Ogdh, Oaz1, Bcas3, Spmip8, Dlc1
